# positive regulation of synaptic transmission, cholinergic

Organism: Macaca mulatta
Source: Gene Ontology annotations
Aspect: biological process
Evidence codes: IBA biological aspect of ancestor; IEA electronic annotation

Any process that activates, maintains or increases the frequency, rate or extent of cholinergic synaptic transmission, the process of communication from a neuron to another neuron across a synapse using the neurotransmitter acetylcholine.

Genes annotated directly (2):
- NALCN (sodium leak channel, non-selective): involved in, IBA
- APP (amyloid beta precursor protein): involved in, IEA

Identifier: GO:0032224
Synonyms: up regulation of synaptic transmission, cholinergic; up-regulation of synaptic transmission, cholinergic; upregulation of synaptic transmission, cholinergic
Parent terms: is a regulation of synaptic transmission, cholinergic; is a positive regulation of synaptic transmission
Regulates: positively regulates synaptic transmission, cholinergic
